# phosphorus-oxygen lyase activity

Organism: Caenorhabditis elegans
Source: Gene Ontology annotations
Aspect: molecular function
Evidence codes: IEA electronic annotation

Catalysis of the cleavage of a phosphorus-oxygen bond by other means than by hydrolysis or oxidation, or conversely adding a group to a double bond.

Genes annotated directly: enables, IEA (28):
acy-2 acy-4 gcy-1 gcy-12 gcy-13 gcy-14 gcy-15 gcy-17 gcy-18 gcy-19 gcy-20 gcy-21 gcy-22 gcy-23 gcy-28 gcy-3 gcy-31 gcy-32 gcy-33 gcy-34 gcy-35 gcy-36 gcy-37 gcy-4 gcy-5
gcy-6 gcy-7 gcy-9

Further genes annotated to more specific terms (18):
- acy-1 (adenylate cyclase)
- acy-3 (adenylate cyclase)
- daf-11 (Receptor-type guanylate cyclase daf-11;guanylate cyclase)
- exc-12 (Protein PNS1)
- F49H6.5 (GTP 3',8-cyclase)
- gcy-11 (Receptor-type guanylate cyclase gcy-11)
- gcy-25 (Receptor-type guanylate cyclase gcy-25)
- gcy-27 (Receptor-type guanylate cyclase gcy-27)
- gcy-29 (Receptor-type guanylate cyclase gcy-29)
- gcy-8 (Receptor-type guanylate cyclase gcy-8)
- moc-5 (GTP 3',8-cyclase)
- odr-1 (guanylate cyclase)
- pgl-1 (Guanyl-specific ribonuclease pgl-1)
- pgl-3 (Guanyl-specific ribonuclease pgl-3)
- rnst-2 (Ribonuclease T2 protein rnst-2)
- tsen-2 (tRNA-intron lyase)
- tsen-34 (tRNA-intron lyase;tRNA_int_endo domain-containing protein)
- W02H5.8 (Triokinase/FMN cyclase)

Identifier: GO:0016849
Parent terms: is a lyase activity
Child terms with annotated genes: tRNA-intron lyase activity (2); adenylate cyclase activity (5); guanylate cyclase activity (37); ribonuclease T2 activity (1); FAD-AMP lyase (cyclizing) activity (1); ribonuclease T1 activity (2); cyclic pyranopterin monophosphate synthase activity (2)
